C1QA (Homo sapiens): relations recorded in MSigDB transcription factor motif sets

C1QA has its expression controlled by ELF1; FOXA1; MAZ; MYOG; TAL1; TCF3; VSX1; ZEB1.